# leukemia

Organism: Danio rerio
Source: Alliance of Genome Resources disease annotations
Further genes annotated only to more specific terms: 354
Evidence codes: IEA electronic annotation

A cancer that affects the blood or bone marrow characterized by an abnormal proliferation of blood cells.

Associated genes (68):
- ace (angiotensin I converting enzyme (peptidyl-dipeptidase A) 1): implicated via orthology, IEA based on ACE (Hsa)
- acsl6 (acyl-CoA synthetase long chain family member 6): implicated via orthology, IEA based on ACSL6 (Hsa)
- ash1l (ASH1 like histone lysine methyltransferase): implicated via orthology, IEA based on lin-59 (Cel)
- bcr (BCR activator of RhoGEF and GTPase): implicated via orthology, IEA based on BCR (Hsa)
- cd28 (CD28 molecule): marker via orthology, IEA based on CD28 (Hsa)
- cdkn2 (cyclin dependent kinase inhibitor 2): implicated via orthology, IEA based on CDKN2A (Hsa)
- daxx (death domain associated protein): marker via orthology, IEA based on DAXX (Hsa)
- dot1l (DOT1 like histone lysine methyltransferase): implicated via orthology, IEA based on DOT1 (Sce)
- etv6 (ETS variant transcription factor 6): implicated via orthology, IEA based on ETV6 (Hsa)
- fadd (Fas associated via death domain): implicated via orthology, IEA based on FADD (Hsa)
- fgfr1a (fibroblast growth factor receptor 1a): implicated via orthology, IEA based on FGFR1 (Hsa)
- fgfr1b (fibroblast growth factor receptor 1b): implicated via orthology, IEA based on FGFR1 (Hsa)
- gbgt1l1 (globoside alpha-1,3-N-acetylgalactosaminyltransferase 1, like 1): implicated via orthology, IEA based on ABO (Hsa)
- gbgt1l9 (globoside alpha-1,3-N-acetylgalactosaminyltransferase 1, like 9): implicated via orthology, IEA based on ABO (Hsa)
- gfi1aa (growth factor independent 1A transcription repressor a): marker via orthology, IEA based on GFI1 (Hsa)
- gfi1ab (growth factor independent 1A transcription repressor b): marker via orthology, IEA based on GFI1 (Hsa)
- gpx1a (glutathione peroxidase 1a): implicated via orthology, IEA based on GPX1 (Hsa)
- gpx1b (glutathione peroxidase 1b): implicated via orthology, IEA based on GPX1 (Hsa)
- gstt1a (glutathione S-transferase theta 1a): implicated via orthology, IEA based on GSTT1 (Hsa)
- gstt1b (glutathione S-transferase theta 1b): implicated via orthology, IEA based on GSTT1 (Hsa)
- hoxa4a (homeobox A4a): implicated via orthology, IEA based on Dfd (Dme)
- hoxb4a (homeobox B4a): implicated via orthology, IEA based on Dfd (Dme)
- hoxc4a (homeobox C4a): implicated via orthology, IEA based on Dfd (Dme)
- hoxd4a (homeobox D4a): implicated via orthology, IEA based on Dfd (Dme)
- hrasa (HRas proto-oncogene, GTPase a): implicated via orthology, IEA based on Ras85D (Dme)
- hrasb (HRas proto-oncogene, GTPase b): implicated via orthology, IEA based on Ras85D (Dme)
- irf4a (interferon regulatory factor 4a): marker via orthology, IEA based on IRF4 (Hsa)
- irf4b (interferon regulatory factor 4b): marker via orthology, IEA based on IRF4 (Hsa)
- irf4l (interferon regulatory factor 4 like): marker via orthology, IEA based on IRF4 (Hsa)
- jak2a (Janus kinase 2a): implicated via orthology, IEA based on JAK2 (Hsa)
- jak2b (Janus kinase 2b): implicated via orthology, IEA based on JAK2 (Hsa)
- llgl1 (LLGL scribble cell polarity complex component 1): implicated via orthology, IEA based on l(2)gl (Dme)
- llgl2 (LLGL scribble cell polarity complex component 2): implicated via orthology, IEA based on l(2)gl (Dme)
- meis1a (Meis homeobox 1 a): implicated via orthology, IEA based on CUP9 (Sce), unc-62 (Cel)
- meis1b (Meis homeobox 1 b): implicated via orthology, IEA based on CUP9 (Sce), unc-62 (Cel)
- meis2a (Meis homeobox 2a): implicated via orthology, IEA based on CUP9 (Sce), unc-62 (Cel)
- meis3 (myeloid ecotropic viral integration site 3): implicated via orthology, IEA based on CUP9 (Sce), unc-62 (Cel)
- nqo1 (NAD(P)H dehydrogenase, quinone 1): implicated via orthology, IEA based on NQO1 (Hsa)
- nras (NRAS proto-oncogene, GTPase): implicated via orthology, IEA based on Nras (Rno), Ras85D (Dme)
- pdgfra (platelet-derived growth factor receptor, alpha polypeptide): implicated via orthology, IEA based on PDGFRA (Hsa)
- pknox1.1 (pbx/knotted 1 homeobox 1.1): implicated via orthology, IEA based on CUP9 (Sce)
- pknox1.2 (pbx/knotted 1 homeobox 1.2): implicated via orthology, IEA based on CUP9 (Sce)
- pknox2 (pbx/knotted 1 homeobox 2): implicated via orthology, IEA based on CUP9 (Sce)
- ptpn11a (protein tyrosine phosphatase non-receptor type 11a): implicated via orthology, IEA based on csw (Dme)
- ptpn11b (protein tyrosine phosphatase non-receptor type 11b): implicated via orthology, IEA based on csw (Dme)
- scrib (scribble planar cell polarity protein): implicated via orthology, IEA based on scrib (Dme)
- si:dkey-78a14.4 (si:dkey-78a14.4): implicated via orthology, IEA based on NAT2 (Hsa)
- si:dkey-78a14.5 (si:dkey-78a14.5): implicated via orthology, IEA based on NAT2 (Hsa)
- si:dkey-91m11.5 (si:dkey-91m11.5): implicated via orthology, IEA based on BCR (Hsa)
- si:rp71-1f1.5 (si:rp71-1f1.5): implicated via orthology, IEA based on NAT2 (Hsa)
- stat5a (signal transducer and activator of transcription 5a): implicated via orthology, IEA based on STAT5B (Hsa)
- stat5b (signal transducer and activator of transcription 5b): implicated via orthology, IEA based on STAT5B (Hsa)
- tfpia (tissue factor pathway inhibitor a): marker via orthology, IEA based on TFPI (Hsa)
- tp53 (tumor protein p53): marker via orthology, IEA based on TP53 (Hsa)
- tuba1a (tubulin, alpha 1a): implicated via orthology, IEA based on TUB3 (Sce)
- tuba1b (tubulin, alpha 1b): implicated via orthology, IEA based on TUB3 (Sce)
- tuba2 (tubulin, alpha 2): implicated via orthology, IEA based on TUB3 (Sce)
- tuba4l (tubulin, alpha 4 like): implicated via orthology, IEA based on TUB3 (Sce)
- tuba5 (tubulin alpha 5): implicated via orthology, IEA based on TUB3 (Sce)
- tuba7l (tubulin, alpha 7 like): implicated via orthology, IEA based on TUB3 (Sce)
- tuba8l2 (tubulin, alpha 8 like 2): implicated via orthology, IEA based on TUB3 (Sce)
- tuba8l3 (tubulin, alpha 8 like 3): implicated via orthology, IEA based on TUB3 (Sce)
- tuba8l4 (tubulin, alpha 8 like 4): implicated via orthology, IEA based on TUB3 (Sce)
- tuba8l5 (tubulin, alpha 8 like 5): implicated via orthology, IEA based on TUB3 (Sce)
- zgc:101040 (zgc:101040): implicated via orthology, IEA based on NAT2 (Hsa)
- zgc:103601 (zgc:103601): implicated via orthology, IEA based on NAT2 (Hsa)
- zgc:55558 (zgc:55558): implicated via orthology, IEA based on Ras85D (Dme)
- zgc:56622 (zgc:56622): implicated via orthology, IEA based on AKR1C3 (Hsa)

Identifier: DOID:1240
Synonyms: leucocythaemia; leucocythaemias; leucocythemia; leucocythemias; leukemias
Parent terms: is a hematologic cancer; is a Neoplasms by Histologic Type
Child terms with annotated genes: chronic leukemia (6); lymphoid leukemia (236); childhood leukemia (3); myeloid leukemia (273); polycythemia vera (16)
